# regulation of cellular response to hypoxia

Organism: Homo sapiens
Source: Harmonizome dataset GO Biological Process Annotations 2023
Set type: biological process
Association: gene-biological process associations from curated gene annotations
Measurement: association by literature curation

Any process that modulates the frequency, rate or extent of cellular response to hypoxia. (Gene Ontology, GO_1900037)

Genes (7):
- USP19 (ubiquitin specific peptidase 19)
- VHL (von Hippel-Lindau tumor suppressor)
- CHCHD2 (coiled-coil-helix-coiled-coil-helix domain containing 2)
- EPHA4 (EPH receptor A4)
- AJUBA (ajuba LIM protein)
- DDAH1 (dimethylarginine dimethylaminohydrolase 1)
- ROCK2 (Rho associated coiled-coil containing protein kinase 2)

Link: http://amigo.geneontology.org/amigo/term/GO_1900037
